HOXA5 (homeobox A5)
Homo sapiens, ChEA3, ARCHS4 co-expression library

Content: the 300 genes whose expression follows the factor's most closely across public RNA-seq samples

Co-expressed genes (300):
HOXB5, HOXA6, HOXA3, HOXB3, HOXB6, HOXA9, HOXA10, ZNF503, FOXC1, HOXC4, SLC60A2P1, HOXB8, HOXA4, CLEC11A, EEF1A1P31, FGF8, ZNF703, RPL12P38, HOXB9, HMGN1P14, HOXD10, HOXD13, HTATSF1P1, LKAAEAR1, CPEB1,
ZNF688, HOXD3, ZNHIT1, BPNT1, CENATAC, PLD5, KLLN, HOXC6, SPATA17, RPLP0P2, IRS4, RPS3AP46, ZNHIT2, NTNG1, SLC2A4, ZNF414, GPR35, GBP1P1, HOXA7, HOXA11, PITX1, RPS4X, CSNK1E, RNF122, HOXD9,
RPS2, KAT7, EIF5AL1, ARHGEF26, KLHL15, HOXB7, MMAB, NOG, HOXD11, FOXD2, EYA1, HNRNPA1P40, NACA4P, GADD45GIP1, PCDHB1, NABP1, RPL36A, BAP1, DNAJB5P1, CCNI2, UCN, SHOX, FAM30B, GPR85, HOXB2,
HOXC5, FAM30C, FADS3, RPSAP48, CEP43, VDAC1P8, LRRC75A, SAMD11, PDZD7, SULT1A1, LYPD4, GJD2, PDGFA, ZNG1C, ANK3, RBM22P2, SPATA4, OSBPL6, HOXB4, EMX2, PPARA, PCNX2, LRRC37A, SPINK2, MACROH2A1,
ZBED3, SDC3, HOXC11, BTBD7P1, DUT, NEUROD2, MSRB3, MIX23, LPIN3, TTC17, TIMM50, HOXD4, DNASE1, PLAG1, ARHGEF10, RNF150, GDPGP1, MNX1, ZNF768, CNNM2, SLITRK5, SRGAP1, YY1, RPS23, HES4,
GMFB, CNR2, SCYL3, AMOT, NMD3, BAHCC1, RPS15, MTHFD2P1, DIPK1B, HNRNPL, HOXA2, RAB12, NOVA2, MEMO1, BCDIN3D, PRSS57, PCDHA5, TTC28, BCL7A, IRF2BPL, DPP6, TMEM132E, PGBD4, RPS6, HEPACAM,
PAX2, TRIM41, HS3ST1, RPL13, UBTFL9, HOXA13, ARID3A, LIPH, GPLD1, PRKAR2A, RIC8B, MAFF, MEIS1, NPR3, CDKN2A, SLC5A7, HOXA1, PRPH, LDLRAD2, RAD54L2, RIT1, ZNF333, RNASEH2B, MARCKSL1P2, RPGRIP1,
UBXN6, ANGPT1, CFAP251, COG8, ZSWIM1, NAA10, COL8A1, USP27X, METTL2A, PRRT2, MCMDC2, FBXL17, ATP8B4, PPM1N, RPS6KA6, MAZ, SINHCAFP3, SMIM10, RNF215, DCUN1D3, TFAP4, CD34, UQCRQ, SLC25A48, RHD,
CDT1, RNASEH2C, MZT2B, RPL4, H1-10, TNFSF13B, NRIP1, EI24, MYO15A, USF1, RNF40, TRAPPC5, TTL, CNTLN, PRRG3, BCOR, RPL22, HAUS5, PLEKHA3, MRPS34, SPEN, IQGAP3, FKBP9P1, GOLGA8N, RAD52,
RPL5, RPS8, SCUBE1, SOX12, RAC3, KCNJ2, KCNJ3, KLHL34, RPS3AP25, SLITRK4, FPGT-TNNI3K, ERG, YIPF4, ESRRB, MTND3P25, ZNF26, STK33P1, RPS19, COMMD4, FEM1A, CLDN11, NDUFV3, HOXC9, KIF7, GPSM1,
MARVELD2, RPL26, MRPL52, IGLL1, RPS3AP5, PTGR3, ARK2C, SH2D7, MTDH, FGF23, KRTAP5-4, RPL10A, CACNA1A, UBA2, ZBTB8A, CCBE1, LRTM1, HOXC10, ZNF578, RPS28P7, ZNF493, TARBP1, BRAT1, VRK3, RHOXF2B,
AVL9, AHDC1, HDHD3, SOCS2, PPARG, ATF6, HSPA4, ALG14, RPL36, MRPS23, HINT1, HOXD8, DHFR, CD47, PKN3, RPL32P3, LSMEM2, RPL7AP66, NAALADL2, CAT, FAM124A, KLHL30, GTF2H5, FOXF1, FOXP1
